Factor: ZIK1 (zinc finger protein interacting with K protein 1)
Species: Homo sapiens
Database: ChIP-Atlas target genes
Method: ChIP-seq peaks within 1 kb of the transcription start site, averaged over public experiments; at most 1,000 genes are listed

Genes ranked by mean peak score (1000):
NPAS4 IQSEC3 XKR7 RANBP3 HTR5A CASC3 STAT6 CPLX2 RAB37 CELSR3 MTRNR2L2 CHGB BARHL1 L1CAM SNAP25 GLRA1 SCRT1 LEMD3 PTPRS ELOVL2 MTRNR2L8 KLF11 LHFPL5 NTSR2 PMS2
AIMP2 HDAC2 MAPK8IP2 SLC7A6OS PRMT7 STX16 CDIP1 UBE2Q1 KDM3A MAP3K7CL RNF130 USP14 RFC1 EPHA10 GCFC2 HES3 SCRT2 RABGGTA AATF ABCC6 CTPS2 KCNK12 UNC80 KATNA1 HEMK2
OGDHL HMGA1 VGF TIGD1 EIF4E2 CCDC92B CYP4F11 EIF4A3 PUM2 POLR2J3 TEX19 HPCA PTP4A2 IKZF3 DTD2 CCNL1 SRRM3 RBM28 ANKRD36 NPPB MMP24 EVI5 CHRNB2 ODC1 ANKRD36C
HBQ1 TMX3 CCDC102B LRRC59 CEP295 SCFD1 DNAJC11 PCNA DNAJC6 WASF2 TINF2 ENO1 LRRC37A3 PET117 KAT14 HEATR5A H4C12 PRKDC MCM4 STK25 PIK3R3 RANBP2 RPL31 USPL1 HMGB1
E2F6 GMCL1 PTPRN SLC12A5 CACYBP PTDSS1 MTERF3 PMVK UTP11 DHRS4L2 CERS6 ENOSF1 DDX1 ATIC COMMD1 SLBP TBC1D13 TMEM186 RMND5A PMM2 SEZ6 ARFGAP3 PDE1C FMNL3 SPOP
CMTR2 CCT4 MRPL40 HIRA TOMM34 SST ANAPC11 ALYREF THNSL1 FAM227B DTWD1 WTAP SOD2 FUS SLC25A10 MRM3 GLOD4 STMN3 NPRL2 CYB561D2 AGPS PLD6 DYNLT2 ERMARD AAR2
SHF CCDC88C TMEM106B LMCD1 RRP1B NOC3L HSF2BP LUC7L WASHC4 FANCL EFCAB13 LAMP1 NSFL1C EPM2A PHF3 MED23 HM13 HES6 PSMF1 HDAC4 GTF3C3 CHRM4 LDHA PGBD5 SAYSD1
KIAA1958 HSDL2-AS1 SNRPD1 GPCPD1 TOMM5 NBPF1 EEF2K CNTRL C5 GDAP1L1 CDK5RAP1 ZNF292 VAPB ACAD9 GTF3A FITM2 CCDC88A STAT3 MFF EPB41L4B NOL7 CTXN1 OPRM1 PHF1 C10orf88
WDR35 NABP1 RAB5IF AIP HECTD1 G6PC3 SLC25A36 RRN3 CLVS1 PNPT1 XYLB KANSL3 FRA10AC1 SRSF2 MFSD11 MAP1LC3B FBXO31 DUS1L DCP1A CALM1 PEDS1-UBE2V1 PEDS1 METTL9 LOC112694756 ANKAR
POLE4 FOXRED2 WDSUB1 IPO4 CENPA WDR36 CKLF-CMTM1 CKLF RAB4A RSPH3 SCAF11 SCAPER H4C11 BCL7B ZNF341 SLC35A3 ESYT3 VWC2L VDAC3 TCAIM GGA2 NEURL2 LATS1 CTSA COPS6
ZNF644 EIF2B3 DDX56 PGRMC2 SCGN NUF2 HLCS NR1D1 MDP1 CHGA ATP5F1E XRN2 VRK2 POLR3E DPY19L4 GRM1 ZSCAN22 ZNF219 ZNF565 ZNF146 EFTUD2 DNAAF19 BRMS1L NSUN5 MTF2
MRPL3 MOB4 MIPOL1 ANK1 TTPAL TRIM44 TTLL4 RBM18 MRRF ZFYVE27 SEC23A OXSM NGLY1 HNRNPF PODXL2 CYB5R4 MTHFD2 DHDDS NRSN2 ACBD6 MIA2 RAD50 DCAF10 SF3A2 PLEKHJ1
OPA1 SLC25A21 PLEKHM3 HHIPL1 CCDC85C VPS29 RAD9B NME1-NME2 NME1 FGFBP3 TMEM242 NCOA5 CNPY3 ATRN ARHGAP24 TM9SF1 MLLT1 RPS7 REX1BD DIABLO TRIP4 QTGAL MAPK8 UBAP2L LTAP1
SNRPB NANP NDUFA12 MOGAT1 TCFL5 RABL2B INTS12 GSTCD FAM177A1 MC1R IRF9 ZFR SNX5 PYURF PIGY MGME1 HERC3 COPS7A BUD13 USP4 SRSF1 PPP4R3B PIP4P1 SGTA ERN1
TACO1 CEP68 ABCA3 NDUFAB1 LTV1 ALKBH2 RAD54L2 SRP54 SEC62 LRP2BP HLF ERRFI1 CFDP1 ANKRD37 XPO5 TASOR POLH ZGPAT UGGT1 ARFRP1 SRP68 MRPS31 ACSL3 ZNF783 NHLRC1
NUCLEOLIN CLN6 SEH1L HAPSTR1 VWA7 MARCHF4 HAAO UBE2D3 SLC3A2 PSMA1 PDE3B CISD2 SARAF HBS1L GORASP2 CWC25 TRMT6 PAQR7 MCM8 DNAH14 CTNNB1 CDC16 USP37 SPAG4 MLXIP
CNOT9 CEP192 TRMT61B GOLGA1 EBAG9 COPS7B ROMO1 PEX3 NFS1 CCDC107 ADAT2 ZSWIM7 TTC19 MED31 ESCO1 CIAO3 C17orf100 ZNF337 USP30 CFL2 SECISBP2 GDI2 CPPED1 C5orf24 TSPAN10
NPLOC4 KDM1A FANCA TRIM26 EIF2S2 SLC38A1 RAP2B WASHC2C EIF3B B3GAT2 NCBP2AS2 NCBP2 SUPT3H PALB2 NTNG2 DCTN5 COPS8 CCNC CBFA2T2 HEXD STXBP2 SCAND1 P4HA1 TVP23B SURF6
ABCB6 XRRA1 SPCS2 NOP14 GRK4 CSTF1 AURKA TULP3 RNASEH1 MAP2K2 NXF1 GOLIM4 AKAIN1 MLH3 IGF1R ERLIN1 AP3S2 SLC30A6 MSL2 DHX40 IFT38 LDAH NFAT5 GINS3 CISD1
SNRPB2 NET1 RPL5 PPP4R3A BCL7C TUBGCP3 SMARCA4 GATAD2A RPS6 PKP4 CNPPD1 CC2D1A BRME1 SETD6 PRMT5 AGGF1 ZNF23 WRNIP1 SPTSSA SCG3 RNF227 TEX10 SLC25A13 SF3A3 RBM12
GNPDA2 CPNE1 POGK NRL GINS1 EML4 MTIF2 GTF3C4 DDX31 ZC3H6 RIF1 RPL37 NFE2L2 CTSH TRIM8 THUMPD2 SCAMP5 G2E3 GRIA2 EZH1 EBPL ZCCHC7 RMND1 PLCB1 NOB1
MESP2 EDEM2 DCPH1 TEFM SEC24A PHF20 AXIN2 TENT4A LAP3 FILIP1L CALM2 AK2 TSEN15 STK4 PARL MRPL44 MRPL39 CD302 APMAP TBCD BTG3 PLEKHG4 NDUFAF5 METTL5 ESF1
ZNF84 TTI2 SEZ6L2 KDM8 HSPE1-MOB4 HSPE1 HSPD1 HDDC2 GTF2H2C_2 FOXN2 ASPHD1 GMDS PSMD12 HEXA THOC3 SPRING1 SLC39A3 RNFT2 NDUFAF1 GTF2H2 FIGNL1 FAAH DDX19A THUMPD3 CDK5RAP3
TUBA1B TRIM37 SRSF6 MYH7B GSS GDAP1 ZNFX1 URGCP UBE2D4 PPP1R3C MARCHF8 CCDC83 CRNKL1 CFAP61 AKAP10 LIMS1 GTF2H2C GEMIN7 H3C3 BICDL1 ARL5A TENT4B TARS3 RNF187 PGD
MTMR2 MMAA ANGEL1 GID8 GCN1 DIDO1 DCAF11 VARS2 SLC35F5 ASCC3 ABHD12 ZNF280D STEAP1 RTF2 MRPS23 EAPP XRCC5 PITRM1 PCNX4 GFPT1 TAMM41 STARD9 NUS1 FOXJ3 SNX17
PEBP1 EIF2B4 TBC1D19 PMPCA OSTM1 GEMIN2 ENTR1 SVOP SPRYD4 KIAA1586 CSE1L ARHGDIA CRLS1 CCT2 ZBTB45 TATDN3 SNAP47 PTGES3 PREPL NSL1 JMJD4 GPR137 CAMKMT TAF3 SUMF2
SLC25A51 SF3B5 RUVBL1 PTPN4 EEFSEC CDCA7 ZSCAN30 WDR74 TMEM181 PKIG GPN1 EXD1 CHP1 CCDC121 C2CD2 TTC7A TAF1B STX18 MCFD2 HS1BP3 ACY1 TMEM179 RPLP1 OBSL1 NUP153
NAGK MANBAL INHA ZBTB33 TMEM14B ANO10 ABHD5 WDR43 RUSF1 RGPD8 RGPD6 RGPD5 KIF16B ZNG1A UBA2 RNF166 PTCH1 FZD5 CTU2 AEBP2 ZCCHC3 VPS33A SLTM CRB1 SMG1
SEC13 MNAT1 AHI1 ACTL6B HINT3 C18orf21 ARL6IP1 ARL2BP ZFAND5 TOP1 RMDN2 COL6A1 TMX4 SETD9 MPHOSPH6 LARP1B C14orf119 ACIN1 ZNF566 ZNF425 ZNF398 TSN SMARCD2 N4BP2 MRS2
KHDRBS1 AP3S1 ZNF383 SLC35B3 NUDT15 ARFGEF2 ZNF451 UBE2S TMEM169 SNAI1 RHOB PECR NHEJ1 ATXN2L ASNSD1 ASDURF ANKRD36B RSL1D1 PDCD6IP OXA1L OSBPL8 NDUFC2-KCTD14 NDUFC2 MPHOSPH10 MKRN2
MCEE DRAM1 CTR9 ATXN7L2 ATXN1L NCKAP1 MRPL53 MEX3D DUS3L XKR9 RALGAPA1 LACTB2 ING5 AKAP9 USP36 MRPL45 MRPL38 GOPC TTC9C SDHAF3 SAR1B PBRM1 HNRNPUL2 H4C15 H4C14
GOT2 GNL3 TAB1 SUGP2 RIOK2 PMS1 PDPR ORMDL1 NUP62 NUBP1 IL4I1 FTCDNL1 DGCR8 ZNG1F ZNG1E ZNG1C ATF5 ARMC6 AGL WDR33 TXNDC9 PPM1G IST1 EIF5B ZNF770
ZNF248 SLC37A4 RIOK1 PC NUDT4 NDUFS3 KBTBD4 ELOVL3 CAGE1 CAB39 POLR2C PIK3C2A KCTD5 HASPIN VTA1 SOS1 RBM45 NMBR ID2 DNAJB2 CIMIP6 VARS1 NFKBIZ EID2B WFDC3
SMIM26 MRTFB MFAP3 FAM114A2 DNTTIP1 ZFAND2B TPH2 H2BC17 H2AC17 AURKAIP1 RNF149 AMMECR1L TRIAP1 RUNDC3A ACTR3 WIPI2 VPS36 TMEM101 TBK1 SRSF11 RPL10A RETSAT LRRC40 FAAP20 ENTPD6
AP1AR USP42 SCNN1G OLA1 TRIM27 TDRKH NUFIP2 CLN8 TOLLIP THOC1 MRPL58 LYSMD3 COG7 BAIAP2 PSMD9 NUP160 HPD ARPP19 ZBTB35 YTHDF1 CDC50A TMEM131 SECISBP2L SCAF4 RPL37A
RBL1 PSMD3 GXYLT1 FEM1C FAM228B ZNG1B ATP5MC2 STXBP6 NT5DC3 NCK1 CCDC85B ARL14EP WIZ SSNA1 PRDX1 PHOSPHO2 PGAM5 MCM9 FAM76B ESD CEP57 CFAP210 BBS1 ANAPC2 ADPGK
ZNF773 TOB1 RWDD1 PCYOX1 GOSR1 CPQ CCDC43 BIRC6 AP5S1 PDHB ORC2 HEATR3 H4C3 GGACT BIRC5 SUGCT PPA2 POMZP3 NFATC3 NCOA3 MTHFS MPLKIP JMJD1C ZBTB9 WDR89
SIK2 RBKS NME6 MTHFD2L MAT2A DNAJC3 BABAM2 UTS2R DPH6 DDX42 CCDC47 CBFB WDR45B TAF13 SNF8 RPUSD4 PM20D2 PHYHIPL SIRAL1 EPS8 CARNMT1 C16orf46 ACTR2 ZNF527 PYGB
PXT1 NOP58 LAMTOR5 KCTD20 DSN1 ABCF1 IFT70A TSGA10 RPS21 PARD6B NOL11 MRPL17 L3HYPDH JKAMP FBXO33 ERCC6L2 C2orf15 APOB ANAPC1 PRICKLE4 MRNIP FRS3 ACYP2 UGDH SRPK1
SMC3 KCTD18 FNTA DUS2 DDX28 CIAO2B CES2 CEP83 ATP7B ATP6V1B2 ALG11 PCMTD2 NRF1 TRPM7 OSGEPL1 GNE DCAF8 ANTKMT TMEM230 RPS15A MEIS1 FBXO30 DSTYK DNAJC25-GNG10 DNAJC25
